Structure: ABarapaapa
Species: Caenorhabditis elegans
Database: WormBase anatomy annotations
Description: embryonic cell
Identifier: WBbt:0006193
Parent terms: is a embryonic cell

Genes expressed here (4):
- egl-18 (Putative transcription factor egl-18): WBPaper00004833
- elt-6 (Transcription factor elt-6): WBPaper00004833
- hcp-3 (Histone H3-like centromeric protein hcp-3): uncertain, WBPaper00005281
- pha-4 (Defective pharyngeal development protein 4): WBPaper00031983

Genes expressed here: WBPaper00040986 (5):
C25D7.10, cdc-5L, dhhc-10, myrf-2, rad-54.L2
